Organism: Homo sapiens
Source: Rat Genome Database Pathway Ontology annotations
Evidence codes: EXP inferred from experiment

Genes annotated directly: EXP from SMPDB (30):
HTR1A, GRIN2A, CHRNA4, ATP1B3, ADRA1A, ATP1A4, GRIN1, PCSK2, ATP1B1, DRD1, FXYD2, CACNB1, KCND2, KCNIP2, SLC6A2, SLC6A4, GRIN3A, CACNA2D2, ATP1B4, OPRM1, ATP1A1, SLC6A3, SCN1B, CACNA1A, POMC,
SCN10A, ATP1B2, ATP1A3, ATP1A2, CHRNB2

Pathway: escitalopram pharmacodynamics pathway
The pathway of escitalopram-target interaction and of the biochemical or physiological responses to drug. The drug is used in the treatment of major depressive disorders and its effect results from selective inhibition of serotonin reuptake. Genetic variations can cause differences in the response of the organism to the drug.
Identifier: PW:0002051
Parent terms: is a escitalopram drug pathway
